GO term: nuclear membrane fusion
Species: Saccharomyces cerevisiae S288C
Database: Gene Ontology annotations
Description: The joining of 2 or more lipid bilayer membranes that surround the nucleus.
Identifier: GO:0000740
Parent terms: is a nuclear membrane organization; is a organelle membrane fusion
Child terms with annotated genes: nuclear membrane fusion involved in karyogamy (2)
Aspect: biological process
Evidence codes: IMP mutant phenotype

Genes annotated directly (2):
- BRL1 (Brl1p): acts upstream of or within, IMP (part of nuclear pore complex assembly) PMID:41699387
- BRR6 (Brr6p): acts upstream of or within, IMP (part of nuclear pore complex assembly) PMID:41699387

Further genes annotated to more specific terms (2):
KAR5, PRM3
